Organism: Homo sapiens
Source: KEA3, PIPs library
Content: binding partners predicted by PIPs

Interacting proteins (17):
TGFB1 STAT3 STAT5A H4C1 NUP98 CHN2 JAK2 SMAD1 INSR SMAD3 STAT1 H3-3A PDGFRA SMAD2 PDGFRB KIT SEC31A

Kinase: MYO3A (myosin IIIA)
